Organism: Arabidopsis thaliana
Source: Gene Ontology annotations
Aspect: biological process
Further genes annotated only to more specific terms: 438
Evidence codes: IBA biological aspect of ancestor; IEA electronic annotation

Genes annotated directly (4):
- AT3G44330 (M28 Zn-peptidase nicastrin): involved in, IEA; IBA
- I-2 (phosphoprotein phosphatase inhibitor): involved in, IEA
- SBI1 (Leucine carboxyl methyltransferase): involved in, IEA
- TAP46 (2A phosphatase associated protein of 46 kD): involved in, IEA

Genes annotated directly: involved in, IBA (51):
RIC7 BSL2 AT3G22337 AT3G03730 FTIP1 AT1G22610 AT3G61720 AT5G19840 AT1G51570 AT5G48060 AT4G21745 OTLD1 AT3G57880 JMJD5 AT4G00893 AT1G57790 AT3G18720 AT1G61795 AT4G10700 AT4G12370 AT4G11610 RIC3 AT5G03435 AT5G17980 RIC5
AT3G03726 AT4G00700 AT3G45190 AT2G44735 AT3G03680 BSL1 BSL3 AT5G44760 QKY AT4G10695 AT1G04150 AT1G49360 AT4G10660 AT3G56470 BSU1 AT2G28360 AT4G18310 AT5G12970 AT3G45880 RIC10 AT1G30470 AT4G20080 AT1G03982 RIC6 AT3G61300
RIC1

GO term: regulation of signal transduction
Any process that modulates the frequency, rate or extent of signal transduction.
Identifier: GO:0009966
Parent terms: is a regulation of cell communication; is a regulation of signaling; is a regulation of response to stimulus
Regulates: regulates signal transduction
Child terms with annotated genes: signal complex assembly (1); regulation of G protein-coupled receptor signaling pathway (1); regulation of abscisic acid-activated signaling pathway (146); regulation of gibberellic acid mediated signaling pathway (20); positive regulation of signal transduction (103); negative regulation of signal transduction (130); regulation of auxin mediated signaling pathway (71); regulation of pattern recognition receptor signaling pathway (7); regulation of cytokinin-activated signaling pathway (13); regulation of red or far-red light signaling pathway (7); regulation of brassinosteroid mediated signaling pathway (30); regulation of intracellular signal transduction (113); regulation of glucose mediated signaling pathway (3); regulation of jasmonic acid mediated signaling pathway (41); regulation of salicylic acid mediated signaling pathway (32)
